Organism: Homo sapiens
Source: DisGeNET, all sources
Class: Neoplastic Process

Score below 0.1, mostly text-mined (15):
IDH1, IDH2, TP53, RUNX2, CD38, CDKN2A, CRP, PIK3CA, PIK3CB, PIK3CD, PIK3CG, PTEN, SOX9, HNF1A, TCF7

Disease: Dedifferentiated chondrosarcoma
UMLS: C0862878
